POLR2B
Homo sapiens, miEAA, miRTarBase mature

microRNAs (4):
hsa-miR-615-3p, hsa-miR-124-3p, hsa-miR-30a-5p, hsa-miR-455-3p
